Organism: Gallus gallus
Source: Gene Ontology annotations
Aspect: biological process
Evidence codes: IEA electronic annotation; ISS sequence or structural similarity

Genes annotated directly (2):
- VDR (vitamin D (1,25- dihydroxyvitamin D3) receptor): involved in, IEA
- ALAS1 (5'-aminolevulinate synthase 1): involved in, IEA; ISS

Further genes annotated to more specific terms (3):
- ABCB1 (ATP binding cassette subfamily B member 1)
- DGKQ (diacylglycerol kinase theta)
- NR1H4 (nuclear receptor subfamily 1 group H member 4)

GO term: response to bile acid
Any process that results in a change in state or activity of a cell or an organism (in terms of movement, secretion, enzyme production, gene expression, etc.) as a result of a bile acid stimulus.
Identifier: GO:1903412
Parent terms: is a response to lipid; is a response to oxygen-containing compound
Child terms with annotated genes: cellular response to bile acid (3)
